# maintenance of protein localization in endoplasmic reticulum (GO:0035437)

Organism: Saccharomyces cerevisiae
Source: YeastEnrichr library GO Biological Process 2018
Set type: genes annotated to a Gene Ontology biological process

Genes (11):
ERD2, RER1, BST1, ERP3, ERP4, EMP24, ERP2, EPS1, ERD1, ERP1, EMP65
